Transcription factor: KCNIP3 (potassium voltage-gated channel interacting protein 3)
Species: Homo sapiens
Database: ChEA3 tissue library, skin
Content: genes co-expressed with the factor in samples of this tissue

Co-expressed genes (300):
C19orf12 CLCN7 VAT1 NAGLU PPP1R37 OCA2 TYRP1 TRIM63 SCARB1 HMG20B LGI3 TPCN2 ACADS KCNAB2 SIRPA MICAL1 GPAT4 DIPK1C MGAT5B TBC1D16 EPHX1 CABLES1 MXD4 WDR81 ATP10A
ZNF358 MFSD12 SSBP4 GMPR SLC1A4 FNDC10 DPP7 TECPR2 GPR143 PTTG1IP ABR FAM53B PLXNA1 MLANA USF2 LGALS3BP FBXW5 MAP3K11 LZTS1 CAPN3 RFPL2 CYP27A1 RAB27A SPATA20 AKT1
POMGNT1 PLOD3 PLPP7 C1orf216 MLPH PLXNC1 SERPINF1 CYGB NAT14 TSC22D4 SYDE1 MTSS2 MLEC BAX IL17D PRUNE2 TTYH2 CYB561A3 PIK3R2 KANK2 OGFOD3 PPP1R3F TTYH3 SELENON SIRT2
QPRT AMDHD2 CDK2 SLC4A2 SLC6A17 PEPD MMP17 PCDHGC3 CTSF SLC5A10 UBTD1 NUCB1 RTN2 SEPTIN9 HSF4 PIGQ LMF2 CHPF NHLRC4 VEGFB ZDHHC1 RABL6 SNX8 HACL2 RAD51L3-RFFL
CENPB NSMF KIAA0930 NICOL1 CORO1B ABCD1 RAB32 TMEM129 TSPAN4 NAPA AGPAT2 CCDC106 MLLT1 MSC AC125634.1 URM1 TNFRSF14 ADD1 GRINA SCARF2 SSNA1 CFAP61 DYRK1B CRTAP LSS
ARHGDIA VPS18 LRFN3 MGAT4B SERBP1P5 TNFSF12 RAB5C GHDC GPAA1 UAP1L1 ABCB5 AKT2 MYO9B CYB5R3 MAP2K2 BAHCC1 CCDC154 FASTK SLC18B1 DGKQ EVI5L MYO1D KEAP1 PNPLA6 CCN3
P2RX7 CH17-232I21.1 MBD3 RAB1B FKBP8 TP53I13 SRPX TRPV2 PLEKHM2 CTSZ PRXL2B HS1BP3 ABCA2 BTBD2 FLOT1 NR1H2 SORBS3 SOX10 STX10 RFNG PGAP6 HIGD1AP11 UNC45A ITPKB ELK1
STARD3 HPS1 USP35 LRP3 PNMA6B ATP5F1D RELL2 CYSLTR2 OSTM1 MEGF8 HSD17B1P1 TMEM240 PIN1 C10orf90 ANXA6 CA14 DVL2 JADE2 MMP24OS GNAI2 OR7C1 RPS6KA2 MGAT1 WDTC1 ZNF865
MAN2B1 GAS6 ARHGEF40 WIZ ZBTB47 IRF4 UBXN6 CIC PTPRM GNA11 TEKTIP1 SH2B1 PRR7 ARL2 PARP10 UCK1 PCYT2 AP5B1 CRYL1 SLC35B2 TYR PPP1R12C MCF2L PIK3CD SCYL1
PRKACA MAF1 PELI3 SLC39A13 THRA CDIPT CC2D1B COMT LZTS2 RNPEPL1 SNPH SLC38A10 CLEC11A NBL1 MADCAM1 GPR137 PI4KA PLP1 CPSF1P1 GRN OGFR RPP25 TUBB4A SCAMP4 ZNF205
RP1-200G19.1 EVC JMJD8 CSK ZNF428 LRRC45 PLEKHO2 INPPL1 PXMP2 ST3GAL4 RP11-240G22.1 HEXA USP20 SZRD1 HPCAL1 KIT HELZ2 TMCC2 BRI3 TMEM184B AKR7A2 TDRD7 COPRS TMEM198 MZT2B
ECHDC3 CCDC85B MCAT PEX10 ST6GALNAC6 NAGPA DAAM2 SCAND1 CRACD TRIP6 LAMB2 SMPD4 BAD CAPN5 SIPA1 LZTR1 MARVELD1 MGRN1 MPG CERCAM C1orf122 FLYWCH1 CYP2U1 MEN1 PSKH1
